negative regulation of actin filament polymerization
Macaca mulatta, Gene Ontology annotations

Any process that stops, prevents, or reduces the frequency, rate or extent of actin polymerization.

Identifier: GO:0030837
Synonyms: down regulation of actin filament polymerization; down-regulation of actin filament polymerization; downregulation of actin filament polymerization; negative regulation of actin polymerization
Parent terms: is a regulation of actin filament polymerization; is a negative regulation of protein polymerization; is a negative regulation of cytoskeleton organization; is a negative regulation of supramolecular fiber organization
Regulates: negatively regulates actin filament polymerization
Child terms with annotated genes: actin filament capping (25)
Aspect: biological process
Evidence codes: IBA biological aspect of ancestor; IEA electronic annotation

Genes annotated directly (2):
- KANK3 (KN motif and ankyrin repeat domains 3): involved in, IBA; IEA
- KANK4 (KN motif and ankyrin repeat domains 4): involved in, IBA; IEA

Genes annotated directly: involved in, IEA (11):
PRKCD, SLIT2, KANK2, HIP1R, TWF1, MYADM, TLR9, TWF2, CYRIB, HIP1, ARFGEF1

Genes annotated directly: involved in, IEA; IBA (4):
SSH2 SSH3 KANK1 SSH1

Further genes annotated to more specific terms (23):
ADD1, ADD2, ADD3, AVIL, CAPG, CAPZA1, CAPZA2, CAPZA3, CAPZB, EPS8, FLII, GSN, LMOD1, LMOD2, LMOD3, LOC695267, SCIN, TMOD1, TMOD2, TMOD3, TMOD4, VIL1, VILL
